# multiple endocrine neoplasia type 4

Organism: Mus musculus
Source: Alliance of Genome Resources disease annotations
Evidence codes: IEA electronic annotation

A multiple endocrine neoplasia that is characterized by hyperparathyroidism and multiple endocrine tumors and that has material basis in mutations in the CDKN1B gene on chromosome 12p13 resulting in a reduction in the amount of functional p27 tumor suppressor protein which allows cells to grow and divide unchecked.

Associated genes (1):
- Cdkn1b (cyclin dependent kinase inhibitor 1B): implicated via orthology, IEA based on CDKN1B (Hsa)

Identifier: DOID:0080137
Synonyms: MEN4; multiple endocrine neoplasia, type IV
Parent terms: is a autosomal dominant disease; is a multiple endocrine neoplasia
